Gene set: regulation of synaptic growth at neuromuscular junction (GO:0008582)
Species: Caenorhabditis elegans
Database: WormEnrichr library GO Biological Process 2018
Set type: genes annotated to a Gene Ontology biological process

Genes (18):
- fsn-1 (F-box/SPRY domain-containing protein 1)
- kpc-1 (Furin-like protease kpc-1)
- ins-6 (putative insulin-like peptide beta-type 5)
- daf-2 (Insulin-like receptor subunit beta;Protein kinase domain-containing protein;receptor protein-tyrosine kinase)
- aex-5 (Endoprotease aex-5)
- akt-1 (Serine/threonine-protein kinase akt-1)
- egl-3 (Neuroendocrine convertase 2)
- egl-21 (Carboxypeptidase E)
- ins-4 (putative insulin-like peptide beta-type 1)
- rpm-1 (E3 ubiquitin-protein ligase rpm-1)
- akt-2 (Serine/threonine-protein kinase akt-2)
- age-1 (Phosphatidylinositol 3-kinase age-1)
- unc-104 (Kinesin-like protein unc-104)
- mkk-4 (MAP kinase kinase mkk-4)
- bli-4 (Endoprotease bli-4)
- daf-16 (Forkhead box protein O)
- pdk-1 (3-phosphoinositide-dependent protein kinase 1)
- daf-28 (uncharacterized protein)
